Disease: TTN-related myopathy
Species: Homo sapiens
Database: GenCC gene-disease validity submissions
Identifier: MONDO:0100175

Genes (1):
- TTN (titin): definitive (autosomal recessive, ClinGen) PMID:8537379 PMID:12145747
